Organism: Homo sapiens
Source: TransmiR v3, ChIP-seq

Level 1: binding at a predicted promoter (18):
- hsa-mir-10396a
- hsa-mir-12136
- hsa-mir-1302-10
- hsa-mir-1302-3
- hsa-mir-153-1
- hsa-mir-2467
- hsa-mir-340
- hsa-mir-3648-2
- hsa-mir-4440
- hsa-mir-4441
- hsa-mir-4485
- hsa-mir-4793
- hsa-mir-486-1
- hsa-mir-626
- hsa-mir-6835
- hsa-mir-6859-2
- hsa-mir-7-3
- hsa-mir-7161

Level 2: binding at a promoter supported by high-throughput data (6):
hsa-mir-1253, hsa-mir-2909, hsa-mir-3121, hsa-mir-3680-1, hsa-mir-5000, hsa-mir-6859-3

Transcription factor: ZNF446 (zinc finger protein 446)
